# FLUPHENAZINE

Organism: Homo sapiens
Source: DSigDB
Evidence: approved drug, PubChem bioassay activity

Targets (42):
- ADORA3 (adenosine A3 receptor): IC50 11.935 uM
- ADRA1D (adrenoceptor alpha 1D): IC50 0.033 uM
- ADRA2A (adrenoceptor alpha 2A): IC50 0.215 uM
- ADRA2B (adrenoceptor alpha 2B): IC50 0.029 uM
- ADRA2C (adrenoceptor alpha 2C): IC50 0.154 uM
- ADRB3 (adrenoceptor beta 3): IC50 29.488 uM
- CBX1 (chromobox 1): Potency 0.006 uM
- CHRM1 (cholinergic receptor muscarinic 1): IC50 2.683 uM
- CHRM2 (cholinergic receptor muscarinic 2): IC50 7.481 uM
- CHRM3 (cholinergic receptor muscarinic 3): IC50 4.728 uM
- CHRM4 (cholinergic receptor muscarinic 4): IC50 3.468 uM
- CYP1A2 (cytochrome P450 family 1 subfamily A member 2)
- CYP2D6 (cytochrome P450 family 2 subfamily D member 6 (gene/pseudogene)): Potency 0.631 uM; Potency 1.2589 uM
- DRD1 (dopamine receptor D1): IC50 0.023 uM; Ki 0.179 uM; Potency 0.4467 uM
- DRD2 (dopamine receptor D2): Ki 0.00144 uM; IC50 0.00162 uM
- DRD3 (dopamine receptor D3): IC50 0.000594 uM; Ki 0.00321 uM
- DRD4 (dopamine receptor D4): IC50 5.877 uM
- DRD5 (dopamine receptor D5): Ki 0.021 uM
- EGFR (epidermal growth factor receptor): IC50 40.107 uM
- ERBB2 (erb-b2 receptor tyrosine kinase 2): IC50 19.57 uM
- FYN (FYN proto-oncogene, Src family tyrosine kinase): IC50 7.99 uM
- HRH1 (histamine receptor H1): Ki 0.04 uM; IC50 0.04 uM
- HRH2 (histamine receptor H2): IC50 1.226 uM
- HTR2A (5-hydroxytryptamine receptor 2A): IC50 0.0051 uM
- HTR2B (5-hydroxytryptamine receptor 2B): IC50 0.039 uM
- HTR2C (5-hydroxytryptamine receptor 2C): IC50 0.067 uM
- HTR6 (5-hydroxytryptamine receptor 6): Ki 0.05 uM; IC50 0.052 uM
- HTR7 (5-hydroxytryptamine receptor 7)
- KCNH2 (potassium voltage-gated channel subfamily H member 2): IC50 5.7058 uM
- MC5R (melanocortin 5 receptor): IC50 9.518 uM
- OPRD1 (opioid receptor delta 1): IC50 24.036 uM
- OPRK1 (opioid receptor kappa 1): IC50 24.727 uM
- OPRM1 (opioid receptor mu 1): IC50 20.745 uM
- SIGMAR1 (sigma receptor chaperone 1): IC50 0.02 uM
- SLC6A2 (solute carrier family 6 member 2): IC50 1.962 uM
- SLC6A3 (solute carrier family 6 member 3): IC50 2.053 uM
- SLC6A4 (solute carrier family 6 member 4): IC50 1.492 uM
- STK33 (serine/threonine kinase 33)
- TACR2 (tachykinin receptor 2): IC50 22.484 uM
- TDP1 (tyrosyl-DNA phosphodiesterase 1): Potency 5.3091 uM; Potency 6.6838 uM
- TP53 (tumor protein p53): Potency 12.5893 uM
- USP1 (ubiquitin specific peptidase 1): Potency 56.2341 uM
